# ESTRONE

Organism: Homo sapiens
Source: Harmonizome dataset DGIdb Drug Targets 2026
Set type: drug
Association: protein-drug associations by data aggregation and curation
Measurement: association by data aggregation

A 17-oxo steroid that is estra-1,3,5(10)-triene substituted by an hydroxy group at position 3 and an oxo group at position 17. (Chemical Entities of Biological Interest Ontology, CHEBI_17263)

Genes (10):
AKR1C1 STS UGT1A5 MYC SLCO1B1 ESR1 ESR2 PIK3CG TARDBP AR

Link: https://dgidb.org/results?searchType=drug&searchTerms=ESTRONE
